# irritable bowel syndrome

Organism: Danio rerio
Source: Alliance of Genome Resources disease annotations
Evidence codes: IEA electronic annotation

An intestinal disease that is characterized by chronic abdominal pain, discomfort, bloating, and alteration of bowel habits in the absence of any detectable organic cause.

Associated genes (17):
- mlxip (MLX interacting protein): implicated via orthology, IEA based on Mlxipl (Mmu)
- ephb2a (eph receptor B2a): marker via orthology, IEA based on Ephb2 (Rno) | implicated via orthology, IEA based on Ephb2 (Rno)
- fosaa (Fos proto-oncogene, AP-1 transcription factor subunit a): marker via orthology, IEA based on Fos (Rno)
- rpsa (ribosomal protein SA): marker via orthology, IEA based on Rpsa (Rno)
- efnb2a (ephrin B2a): marker via orthology, IEA based on Efnb2 (Rno)
- cldn1 (claudin 1): marker via orthology, IEA based on CLDN1 (Hsa)
- fosab (Fos proto-oncogene, AP-1 transcription factor subunit b): marker via orthology, IEA based on Fos (Rno)
- dre-mir-21-2 (microRNA 21-2): marker via orthology, IEA based on MIR21 (Hsa)
- htr7a (5-hydroxytryptamine receptor 7a): marker via orthology, IEA based on Htr7 (Rno)
- dre-mir-21-1 (microRNA 21-1): marker via orthology, IEA based on MIR21 (Hsa)
- gdnfa (glial cell derived neurotrophic factor a): marker via orthology, IEA based on Gdnf (Rno)
- ikbkg (inhibitor of nuclear factor kappa B kinase regulatory subunit gamma): implicated via orthology, IEA based on Ikbkg (Rno)
- efnb2b (ephrin B2b): marker via orthology, IEA based on Efnb2 (Rno)
- htr3a (5-hydroxytryptamine receptor 3A): implicated via orthology, IEA based on HTR3A (Hsa)
- gdnfb (glial cell derived neurotrophic factor b): marker via orthology, IEA based on Gdnf (Rno)
- pdia3 (protein disulfide isomerase family A, member 3): implicated via orthology, IEA based on Pdia3 (Rno) | marker via orthology, IEA based on Pdia3 (Rno)
- bdnf (brain derived neurotrophic factor): marker via orthology, IEA based on BDNF (Hsa)

Identifier: DOID:9778
Synonyms: IBD; irritable bowel syndromes; Irritable Colon; mucous colitis
Parent terms: is a syndrome; is a functional colonic disease
